Organism: Mus musculus
Source: Gene Ontology annotations
Aspect: biological process
Evidence codes: IEA electronic annotation; IMP mutant phenotype; ISO sequence orthology; ISS sequence or structural similarity

Genes annotated directly (3):
- Ptn (pleiotrophin): involved in, ISS; IEA; ISO
- Gdf5 (growth differentiation factor 5): involved in, IEA
- Cthrc1 (collagen triple helix repeat containing 1): acts upstream of or within, IMP (occurs in bone) PMID:18779865

GO term: ossification involved in bone remodeling
The formation or growth of bone or of a bony substance, or the conversion of fibrous tissue or of cartilage into bone, involved in response to injury or other physical, physiological or environmental stress stimuli.
Identifier: GO:0043932
Synonyms: ossification involved in bone remodelling
Parent terms: is a ossification; part of bone remodeling
